Organism: Mus musculus
Source: miEAA, miRBase Seed family mature

microRNAs (1):
- mmu-miR-6931-3p

microRNA set: CCAACCU
